# gga-miR-142-5p

Organism: Gallus gallus
Source: miRDB v6.0
Method: targets predicted by MirTarget, scored from 50 to 100; a score above 80 is most likely real

Predicted targets, score 80 to 90 (85):
- ANKRD10 (ankyrin repeat domain 10)
- ANKRD6 (ankyrin repeat domain 6)
- APCDD1L (APC down-regulated 1 like)
- ARHGAP5 (Rho GTPase activating protein 5)
- ARL15 (ADP ribosylation factor like GTPase 15)
- ARPP21 (cAMP regulated phosphoprotein 21)
- BARX1 (BARX homeobox 1)
- BMP15 (bone morphogenetic protein 15)
- C6orf89 (C6orf89 homolog)
- CATSPER4 (cation channel sperm associated 4)
- CBFA2T3 (CBFA2/RUNX1 translocation partner 3)
- CCDC112 (coiled-coil domain containing 112)
- CLOCK (clock circadian regulator)
- CSTF3 (cleavage stimulation factor subunit 3)
- CTH (cystathionine gamma-lyase)
- DEPDC7 (DEP domain containing 7)
- DLL1 (delta like canonical Notch ligand 1)
- EBF3 (EBF transcription factor 3)
- EPS15 (epidermal growth factor receptor pathway substrate 15)
- ESR2 (estrogen receptor 2)
- FAM117B (family with sequence similarity 117 member B)
- FBXO15 (F-box protein 15)
- FNBP1L (formin binding protein 1 like)
- FUNDC1 (FUN14 domain containing 1)
- GID8 (GID complex subunit 8)
- GLI3 (GLI family zinc finger 3)
- GOLGB1 (golgin B1)
- HAUS3 (HAUS augmin-like complex, subunit 3)
- HOXA4 (homeobox A4)
- IFIH1 (interferon induced with helicase C domain 1)
- KAT6B (lysine acetyltransferase 6B)
- KIF26A (kinesin family member 26A)
- LARP4 (La ribonucleoprotein domain family member 4)
- LOC422051 (zinc finger protein 91-like)
- LZTS1 (leucine zipper tumor suppressor 1)
- MAP4K4 (mitogen-activated protein kinase kinase kinase kinase 4)
- MARF1 (meiosis regulator and mRNA stability factor 1)
- MCF2 (MCF.2 cell line derived transforming sequence)
- MLC1 (megalencephalic leukoencephalopathy with subcortical cysts 1)
- NABP1 (nucleic acid binding protein 1)
- NBEAL1 (neurobeachin like 1)
- NFXL1 (nuclear transcription factor, X-box binding like 1)
- NKX2-1 (NK2 homeobox 1)
- NOP58 (NOP58 ribonucleoprotein)
- NUDT14 (nudix hydrolase 14)
- PAPD5 (poly(A) RNA polymerase D5, non-canonical)
- PCDH18 (protocadherin 18)
- PDE3A (phosphodiesterase 3A)
- PDS5B (PDS5 cohesin associated factor B)
- PIGH (phosphatidylinositol glycan anchor biosynthesis class H)
- PLCE1 (phospholipase C epsilon 1)
- PNRC1 (proline rich nuclear receptor coactivator 1)
- PNRC2 (proline rich nuclear receptor coactivator 2)
- PRPF38B (pre-mRNA processing factor 38B)
- PRR14L (proline rich 14-like)
- PRR15 (proline rich 15)
- RBFOX1 (RNA binding fox-1 homolog 1)
- REV1 (REV1, DNA directed polymerase)
- RGS12 (regulator of G-protein signaling 12)
- RGS16 (regulator of G-protein signaling 16)
- ROCK1 (Rho-associated, coiled-coil containing protein kinase 1)
- RPH3AL (rabphilin 3A-like (without C2 domains))
- SERPINB10B (serpin peptidase inhibitor, clade B (ovalbumin), member 10 B)
- SLC22A23 (solute carrier family 22 member 23)
- SLC4A10 (solute carrier family 4 member 10)
- SLC4A4 (solute carrier family 4 member 4)
- SMAP1 (small ArfGAP 1)
- SPRYD7 (SPRY domain containing 7)
- ST8SIA1 (ST8 alpha-N-acetyl-neuraminide alpha-2,8-sialyltransferase 1)
- SUCLG2 (succinate-CoA ligase GDP-forming beta subunit)
- THBS1 (thrombospondin 1)
- TLE3 (transducin like enhancer of split 3)
- TMEM63A (transmembrane protein 63A)
- TPBG (trophoblast glycoprotein)
- TRIM23 (tripartite motif containing 23)
- UBE2N (ubiquitin conjugating enzyme E2 N)
- UBE2R2 (ubiquitin conjugating enzyme E2 R2)
- VAMP4 (vesicle associated membrane protein 4)
- WDR44 (WD repeat domain 44)
- WSB1 (WD repeat and SOCS box containing 1)
- ZBTB44 (zinc finger and BTB domain containing 44)
- ZCCHC10 (zinc finger CCHC-type containing 10)
- ZNF106 (zinc finger protein 106)
- ZNF800 (zinc finger protein 800)
- ZXDC (ZXD family zinc finger C)

Predicted targets, score 90 to 100 (40):
- ANKS1B (ankyrin repeat and sterile alpha motif domain containing 1B)
- BCR (BCR activator of RhoGEF and GTPase)
- CEP162 (centrosomal protein 162)
- CHEK2 (checkpoint kinase 2)
- COL18A1 (collagen, type XVIII, alpha 1)
- CYR61 (cysteine rich angiogenic inducer 61)
- DCAF7 (DDB1 and CUL4 associated factor 7)
- EBF2 (EBF transcription factor 2)
- F3 (coagulation factor III, tissue factor)
- FOLH1 (folate hydrolase 1)
- GID4 (GID complex subunit 4 homolog)
- HIPK3 (homeodomain interacting protein kinase 3)
- HIVEP1 (human immunodeficiency virus type I enhancer binding protein 1)
- IL8L1 (interleukin 8-like 1)
- KIF3A (kinesin family member 3A)
- KLHDC10 (kelch domain containing 10)
- LHX9 (LIM homeobox 9)
- MAD2L1 (mitotic arrest deficient 2 like 1)
- MFN1 (mitofusin 1)
- NEPRO (nucleolus and neural progenitor protein)
- NEXMIF (neurite extension and migration factor)
- OSBPL11 (oxysterol binding protein like 11)
- PPP1R12A (protein phosphatase 1 regulatory subunit 12A)
- PRDM4 (PR/SET domain 4)
- PTBP1 (polypyrimidine tract binding protein 1)
- RBPJ (recombination signal binding protein for immunoglobulin kappa J region)
- RNF20 (ring finger protein 20)
- RRM2 (ribonucleotide reductase regulatory subunit M2)
- SEPTIN7 (septin 7)
- SHISA6 (shisa family member 6)
- SPIA9 (serpin family A member 1)
- SPSB1 (splA/ryanodine receptor domain and SOCS box containing 1)
- STK26 (serine/threonine protein kinase 26)
- TCOF1 (treacle ribosome biogenesis factor 1)
- TFDP1 (transcription factor Dp-1)
- TMEM65 (transmembrane protein 65)
- TOX (thymocyte selection associated high mobility group box)
- TRPC4 (transient receptor potential cation channel subfamily C member 4)
- UBE2R2L (ubiquitin conjugating enzyme E2 R2)
- WIPF1 (WAS/WASL interacting protein family member 1)

Transcript models since retired from RefSeq, score 80 or more (109):
XM_015289190, XM_015277567, XM_015276406, XM_015283110, XM_015281561, XM_004945338, XM_015297005, XM_015281557, XM_015297087, XM_015282673, XM_004945034, XM_015281709, XM_015273947, XM_015290719, XM_015284699, XM_015294530, XM_015294527, XM_015282163, XM_004942404, XM_015281708, XM_015284705, XM_015273946, XM_015281556, XM_015276408, XM_015294589,
XM_015281701, XM_015286014, XM_015276407, XM_015281714, XM_015276011, XM_015289445, XM_015280512, XM_015289027, XM_004946702, XM_414903, XM_015281717, XM_015297009, XM_417330, XM_015281716, XM_015276409, XM_015289957, XM_015294595, XM_015289023, XM_015288302, XM_015281711, XM_004946704, XM_015281712, XM_015284723, XM_015281700, XM_015293789,
XM_015273948, XM_004939495, XM_015276405, XM_015281779, XM_015273944, XM_015291850, XM_421964, XM_015284704, XM_015288303, XM_015294593, XM_015285153, XM_015297810, XM_015288398, XM_015285152, XM_015281707, XM_015289192, XM_015281666, XM_004945336, XM_015282674, XM_015289199, XM_004942673, XM_015286152, XM_015296119, XM_015283914, XM_422162,
XM_015294029, XM_015287273, XM_015284714, XM_015280605, XM_004939499, XM_015273600, XM_015293786, XM_015297006, XM_015277054, XM_015290252, XM_004945340, XM_015289185, XM_015276045, XM_015282165, XM_015291424, XM_015284710, XM_004942402, XM_015281713, XM_015273950, XM_015285154, XM_015284716, XM_004945948, XM_015302242, XM_015284697, XM_004942407,
XM_015294594, XM_015273951, XM_015294526, XM_004942406, XM_015277566, XM_015277235, XM_015297010, XM_015286013, XM_015290718
